Gene set: leukocyte activation involved in immune response
Species: Homo sapiens
Database: Harmonizome dataset GO Biological Process Annotations 2015
Description: A change in morphology and behavior of a leukocyte resulting from exposure to a specific antigen, mitogen, cytokine, cellular ligand, or soluble factor, leading to the initiation or perpetuation of an immune response. (Gene Ontology, GO_0002366)
Link: http://amigo.geneontology.org/amigo/term/GO:0002366
Set type: biological process

Genes (111):
NBN, LILRB1, GATA3, KLRF2, RPS6, KIT, IFNA7, ANXA3, LGALS1, STXBP2, IFNA8, PSEN2, RORC, SEMA4A, TLR4, RASGRP1, IFNK, ITGAL, PRKCE, IFNA5, VAMP8, MSH2, MYO1F, EXOSC6, IFNB1,
VAMP2, SWAP70, PIK3CD, FOXP1, SH2D1B, IL12B, PLA2G3, ABL1, TICAM1, LBP, LIG4, PIK3CG, CHGA, GPR183, ERCC1, ICAM1, RNF8, SBNO2, VAMP7, EOMES, TP53, DOCK2, S100A13, PI4K2A, CD86,
RC3H1, RC3H2, LCP1, PLCL2, ATP7A, BATF, EXOSC3, TNFSF18, MILR1, RELB, CD180, PYCARD, MSH6, SYK, PLCG2, IFNE, AICDA, TLR3, CCL3, IFNA17, BCL3, MRGPRX2, CPLX2, NKX2-3, RORA,
IL18R1, ITFG2, F2RL1, PTK2B, LAT, LEF1, ADA, IFNA21, RNF168, IFNG, LAT2, LGALS8, IFNA6, RAB27A, IFNA14, IFNW1, IL4, HSPD1, EXO1, CX3CR1, FCER1G, TYROBP, MLH1, IFNA10, CD40LG,
PSEN1, STX11, XRCC4, IFNA16, PTGER4, STXBP3, GAPT, SLC11A1, CD1C, IFNA4, UNC13D
